# PSKH2 (protein serine kinase H2)

Organism: Homo sapiens
Source: KEA3, GTEx.coexp library
Content: genes co-expressed with the kinase across GTEx samples

Co-expressed genes (300):
DUSP9, CLNK, SMIM32, BKGD, SLC6A12, OGDHL, DNPH1, PRDM14, OR2F2, CRYL1, RNF212B, CDH16, DHDH, LINC00871, ZIM3, TMEM252, TMEM101, OR5J2, IL17RB, TRPC7-AS2, WNT8B, EGF, TMEM213, OR4K15, RERG-AS1,
UPP2, NAT8B, FXYD2, L2HGDH, HIBADH, MPC2, OR4M1, ATP6V1G3, PAQR5, ATP1B1, ATP6V0D2, LINC01671, KLHDC7A, OR1D2, DDC, PTH1R, CLCNKA, LYG1, PTH2R, ARMH4, RAB11FIP3, KIAA1191, SLC12A1, OR8G2P, AQP2,
TMEM116, SLC5A12, SCIN, TAAR8, CLDN16, IFNA4, PRAMEF25, GATD3, NYX, LY6L, OR11H2, C11orf52, PDZK1, OR5AN1, CLTRN, LINC01874, CCDC198, CLEC18A, KIF12, LINC02212, OR2M2, AGXT2, IFNA10, SLC4A9, SUCLG1,
TMEM52B, TAS2R16, SLC6A13, AGMAT, OR2M3, LINC02274, SLC5A2, LINC00671, TMEM174, LINC00845, MIOX, RNF183, OR4K17, WSPAR, OR4F6, LINC00410, UNC5CL, CLYBL, ALDOB, CLDN8, DEFB1, CLDN2, NAT8, OR8H1, HSD11B2,
LHFPL3-AS1, ZDHHC6, OR5T2, GATM, SLC16A4, CCDC148, SLC47A2, FAHD1, SMIM34, IPO13, LINC02554, ACY1, LINC01594, TRIM6, ATP6V1B1, OR4D11, GJA10, OR2T6, SLC22A2, OR5M8, SLC5A10, OR4N5, CTXN3, DHRS4, OR5M10,
LINC00839, CMBL, SOX6, CRYAA, TINAG, OR5D16, GLYAT, PHYH, GGACT, DOCK8-AS1, TMEM207, ASS1, LAMTOR5, CTSL3P, TSPAN33, ESRRB, SLC22A6, SLC13A1, PLEKHB2, MCCD1, OR11H12, SLC6A18, SIM1, INSRR, OR4F4,
OR4S2, CLEC18B, MT1H, CYP27B1, HOXD8, SLC3A1, ACMSD, LINC01928, LINC01593, BSND, PDZK1IP1, OR4C13, DEFB127, LINC01762, RHBG, OR2W1, OR4K2, OR2T4, GATA3-AS1, OR5D18, OR8J3, PEPD, LINC02294, CUBN, TRPV5,
TMEM246-AS1, UMOD, DHRS4L2, MTCH2, AIFM1, SMIM24, COL4A3, PTPRO, ACY3, OR4K1, OR2M7, WNK4, LINC01788, LINC00113, COL18A1-AS1, ACAT1, SLC17A3, ATP6V0A4, CHRM3-AS1, CYP24A1, SLC34A1, LINC01020, LHFPL3-AS2, DNAJC16, HIBCH,
GLYATL1, NPHS2, NFS1, FXYD4, GDF15, OR5H15, COA8, OR4F15, OR4K5, OR4A15, HAVCR1, ERLN, OR5H14, FCAMR, DMRT2, SLC34A3, SLC22A12, NHLRC4, LINC01739, KCP, KAAG1, SLC17A1, TMEM72, BPHL, LINC01317,
LINC02275, CYS1, AQP6, SLC22A13, PKHD1, LINC01159, RBP5, LINC01976, UGT3A1, FMO1, KCNJ1, AIF1L, SLC22A24, MSRA, UGT2B7, PRAMEF1, BHMT, GRB14, EGOT, LINC00645, KL, SLC7A13, OR10H4, SPP1, LRP2,
CA12, CALB1, REN, LINC02121, ATP5IF1, CLCNKB, ECHS1, ENAM, ITGB6, PRODH2, EMX1, ALDH4A1, OR8U1, SLC36A2, OR8H2, OR6C75, OR8I2, SLC35G4, COA3, DYRK1B, OR6C3, SLC12A3, ADAMTS9-AS1, PODXL, FAM3D-AS1,
OR5A1, SLC22A8, TAAR2, BBOX1, CLEC18C, ESPNP, TRPC7, OR4L1, CDH6, FOXI2, FOXI1, SLC13A3, ALDH6A1, GALNT14, DCDC2, AK4, HOGA1, OR5L2, CLCN5, NPHS1, ATP6V1F, PAX2, SLC22A11, OR2M5, PPP2R3A
